Organism: Homo sapiens
Source: Harmonizome dataset HMDB Metabolites of Enzymes
Set type: metabolite
Association: protein-metabolite associations by manual literature curation
Measurement: association by literature curation

Genes (34):
- APOC3 (apolipoprotein C3)
- MOGAT3 (monoacylglycerol O-acyltransferase 3)
- PNLIPRP2 (pancreatic lipase related protein 2 (gene/pseudogene))
- PNLIP (pancreatic lipase)
- LIPG (lipase G, endothelial type)
- PNLIPRP1 (pancreatic lipase related protein 1)
- MTTP (microsomal triglyceride transfer protein)
- CD36 (CD36 molecule (CD36 blood group))
- APOB (apolipoprotein B)
- PNPLA3 (patatin like domain 3, 1-acylglycerol-3-phosphate O-acyltransferase)
- PLB1 (phospholipase B1)
- APOA1 (apolipoprotein A1)
- DGAT1 (diacylglycerol O-acyltransferase 1)
- P4HB (prolyl 4-hydroxylase subunit beta)
- APOA4 (apolipoprotein A4)
- SLC27A1 (solute carrier family 27 member 1)
- LPL (lipoprotein lipase)
- CPT2 (carnitine palmitoyltransferase 2)
- LIPE (lipase E, hormone sensitive type)
- LIPC (lipase C, hepatic type)
- CPT1B (carnitine palmitoyltransferase 1B)
- MOGAT1 (monoacylglycerol O-acyltransferase 1)
- DGAT2 (diacylglycerol O-acyltransferase 2)
- APOE (apolipoprotein E)
- MOGAT2 (monoacylglycerol O-acyltransferase 2)
- CES1 (carboxylesterase 1)
- CETP (cholesteryl ester transfer protein)
- LIPF (lipase F, gastric type)
- CPT1A (carnitine palmitoyltransferase 1A)
- APOA5 (apolipoprotein A5)
- MGLL (monoglyceride lipase)
- CEL (carboxyl ester lipase)
- LIPA (lipase A, lysosomal acid type)
- PNPLA4 (patatin like domain 4, phospholipase and triacylglycerol lipase)

Gene list: TG(16:0/22:1(13Z)/20:4(8Z,11Z,14Z,17Z))
Link: http://www.hmdb.ca/metabolites/HMDB44216
